# nephronophthisis 19

Organism: Homo sapiens
Source: GenCC gene-disease validity submissions

Genes (1):
- DCDC2 (doublecortin domain containing 2): strong (autosomal recessive, Ambry Genetics); strong (autosomal recessive, Labcorp Genetics (formerly Invitae)) PMID:25557784 PMID:27469900; strong (autosomal recessive, G2P) PMID:25557784

Identifier: MONDO:0014537
